Transcription factor: IRF6 (interferon regulatory factor 6)
Species: Homo sapiens
Database: ChEA3 tissue library, lung
Content: genes co-expressed with the factor in samples of this tissue

Co-expressed genes (300):
KRT17, PKP1, SACK1B, FAM110C, KLF5, NECTIN1, FAT2, CLCA2, PERP, DSC3, ARHGEF5, GJB2, SERPINB5, FXYD3, DQX1, DSG3, TP63, GJB6, SFN, TNS4, ARHGEF34P, SERPINB13, KRT16, F11R, KRT15,
PLCH2, BNC1, KIAA1671, PTPRZ1, RAPGEFL1, NECTIN4, LAD1, KRT5, CERS3, GJB5, EPPK1, GALNT3, GRHL2, ITGB4, GPR87, JUP, ST6GALNAC2, ANXA8, PTGFRN, GJB3, ZNF750, MPZL2, DSP, KRT6A, ENTPD3,
MARK1, TRPV4, OVOL1, GRHL3, COL17A1, ABCC5, SLC20A2, ESRP1, PRRG4, ARHGEF35, CLDN1, KRT6B, PPP1R14C, KRT6C, JAG1, CDC50B, IGSF3, LYPD3, KRT17P1, C1orf74, CSTA, CELSR2, ARHGEF4, FGFBP1, FERMT1,
FZD10, HOOK1, NTF4, ADH7, TMPRSS4, DDR1, KRT16P5, LAMC2, KIAA1217, NTRK2, FHIP1A, FZD6, CDH1, ELMO3, NTN1, CALML3, CTAGE8, EFNB1, LAMB3, CKMT1A, NET1, PGLYRP3, CDS1, KRT14, CYP2J2,
ATP11B, TGFA, LIMK2, FGFR3, TGM1, DLG1, CKMT1B, CDH3, DIPK2A, NGFR, PTPRF, CBLC, SDC1, CLCA4, B3GNT5, ABCA13, CTAGE4, TNK1, IL20RB, CELSR1, DSG2, NIPAL2, GBP6, FOXE1, C3orf52,
DSC2, KDM5B, PNLIPRP3, SPOCK3, RNF39, CYP4X1, SOWAHC, TRIM29, PAK6, ITGB8, DUSP7, PPL, KCNK1, MDFI, ITPKC, ESRP2, ITGA6, CAPNS2, KRT16P6, GAREM1, GJB4, RIPK4, MST1R, SPINK5, EPS8L1,
PKP3, NHSL3, PRKCI, RAB25, NFE2L2, ARHGEF16, LRRC1, MYO1D, SDCBP2, LY6D, RP11-539E17.3, S100A14, ERRFI1, ITGB6, ARTN, TMPRSS11D, SPINT1, PTHLH, PPP1R13L, ATP12A, MMP10, EHF, KRT17P2, SOX2, TCF20,
LYLDT1, SLC2A1, CD9, ZBTB7C, SUSD4, SERTAD4, KRT19, OPRPN, SESN3, C22orf23, CLSTN1, ALDH3B2, AQP3, MTSS1, DIP2B, ARHGAP32, LAMA3, LRRC4, DUOX2, IFFO2, SERPINB12, ILDR1, VANGL2, PLXNB1, NPPC,
CTAGE15, NDFIP2, SEMA4B, CXADR, NAB1, JAG2, TRAK1, UGT1A5, GSDMC, TACSTD2, CDC42BPG, OR2A7, ABHD17C, LRRC8A, MAPK13, TMC4, TINAGL1, PATJ, CYP26A1, SLC22A23, SLC6A8, PCP4L1, CTNND1, ABCA12, ETS2,
USP31, SDC4, MAST4, MYO5B, ST14, EYA2, SPRR1B, FGFR2, BAIAP2, CNKSR1, PGAP1, HIVEP2, PRSS8, GSTA1, PPP4R1, TBL1XR1, FMO6P, ATP2C2, CDC42EP4, CORO2A, ATP2C1, ST6GALNAC1, WEE1, CLDN4, SOX21,
ANKRD6, KRTCAP3, WNT4, CAMSAP3, SEMA4A, SACK1C, RYK, ITGA2, KRT4, HAS3, MAL2, KLHL24, C1orf226, IRX4, ATP1A1, CMYA5, FRRS1, PROM2, FUT3, LARGE2, VSNL1, GOLGB1, ELF3, IRX5, S100A7,
AC002075.3, TSPAN1, P2RY2, ARHGEF37, KLK13, PUM2, LTF, WDR91, DLK2, KLK10, A2ML1, PTPN3, LNX1, SDK1, ZC3H11A, ANKRD65, KDF1, LSR, SLC44A4, BICDL2, EPN3, CLDN7, EZR, MICALL1, B4GALNT3
